GO0001726 ruffle
Homo sapiens, miEAA, miRWalk GO mature

microRNAs (118):
hsa-miR-940, hsa-miR-449a, hsa-miR-423-5p, hsa-miR-125a-5p, hsa-miR-595, hsa-miR-181a-5p, hsa-miR-196b-5p, hsa-miR-7-5p, hsa-miR-15a-5p, hsa-miR-182-5p, hsa-miR-148b-3p, hsa-miR-193b-3p, hsa-miR-149-5p, hsa-miR-222-3p, hsa-miR-18a-5p, hsa-miR-145-5p, hsa-miR-29a-3p, hsa-miR-124-3p, hsa-miR-21-5p, hsa-miR-18a-3p, hsa-miR-320a-3p, hsa-miR-26b-5p, hsa-miR-122-5p, hsa-miR-450b-5p, hsa-miR-221-3p,
hsa-mir-31, hsa-let-7a-5p, hsa-miR-192-5p, hsa-miR-363-3p, hsa-miR-652-3p, hsa-miR-877-5p, hsa-miR-34b-3p, hsa-miR-195-5p, hsa-miR-9-3p, hsa-let-7e-5p, hsa-miR-769-5p, hsa-miR-1914-3p, hsa-miR-203a-3p, hsa-miR-155-5p, hsa-miR-1229-3p, hsa-miR-197-3p, hsa-miR-34b-5p, hsa-miR-324-3p, hsa-miR-33a-5p, hsa-miR-186-5p, hsa-miR-99b-3p, hsa-miR-194-5p, hsa-miR-103a-3p, hsa-miR-19b-3p, hsa-miR-424-5p,
hsa-miR-449b-5p, hsa-miR-129-5p, hsa-miR-196a-5p, hsa-miR-130a-3p, hsa-miR-1-3p, hsa-miR-146a-5p, hsa-miR-218-5p, hsa-miR-20a-5p, hsa-miR-17-5p, hsa-miR-132-3p, hsa-miR-107, hsa-miR-130b-3p, hsa-miR-375-3p, hsa-miR-744-3p, hsa-miR-30a-3p, hsa-miR-212-3p, hsa-miR-1180-3p, hsa-miR-93-3p, hsa-let-7b-5p, hsa-miR-9-5p, hsa-miR-27a-3p, hsa-miR-346, hsa-miR-377-3p, hsa-miR-143-3p, hsa-miR-185-5p,
hsa-miR-29b-3p, hsa-miR-340-5p, hsa-miR-214-3p, hsa-miR-3187-3p, hsa-miR-215-5p, hsa-miR-328-3p, hsa-miR-183-5p, hsa-miR-615-3p, hsa-miR-31-5p, hsa-miR-204-5p, hsa-miR-128-3p, hsa-miR-101-3p, hsa-miR-92a-3p, hsa-miR-1303, hsa-miR-29c-3p, hsa-miR-16-5p, hsa-miR-484, hsa-miR-30a-5p, hsa-miR-191-5p, hsa-miR-98-5p, hsa-miR-32-5p, hsa-miR-30c-5p, hsa-miR-10a-5p, hsa-miR-125b-5p, hsa-miR-34a-5p,
hsa-miR-1296-5p, hsa-miR-3176, hsa-miR-1224-5p, hsa-miR-760, hsa-let-7b, hsa-miR-92b-3p, hsa-miR-137-3p, hsa-miR-25-3p, hsa-miR-30b-5p, hsa-miR-24-3p, hsa-miR-22-3p, hsa-miR-425-5p, hsa-miR-331-3p, hsa-miR-320b, hsa-miR-877-3p, hsa-miR-26a-5p, hsa-miR-455-3p, hsa-miR-335-5p
